GO term: regulation of feeding behavior
Species: Sus scrofa
Database: Gene Ontology annotations
Description: Any process that modulates the rate, frequency or extent of the behavior associated with the intake of food.
Identifier: GO:0060259
Synonyms: regulation of feeding behaviour
Parent terms: is a regulation of behavior
Regulates: regulates feeding behavior
Child terms with annotated genes: negative regulation of feeding behavior (1); positive regulation of feeding behavior (2)
Aspect: biological process
Evidence codes: IBA biological aspect of ancestor; IEA electronic annotation; ISS sequence or structural similarity

Genes annotated directly (5):
- MCHR1 (melanin concentrating hormone receptor 1): involved in, ISS; IEA
- STAT3 (signal transducer and activator of transcription 3): involved in, ISS
- QRFP (pyroglutamylated RFamide peptide): involved in, IBA; IEA
- MC4R (melanocortin 4 receptor): involved in, IBA
- LEPR (leptin receptor): involved in, IEA; ISS

Genes annotated directly: involved in, IEA (6):
- MC3R (melanocortin 3 receptor)
- AGRP (agouti related neuropeptide)
- GPR171 (G protein-coupled receptor 171)
- FAM237B (family with sequence similarity 237 member B)
- FAM237A (family with sequence similarity 237 member A)
- PMCH (pro-melanin concentrating hormone)

Further genes annotated to more specific terms (2):
CFAP20 INS
